microRNA set: calmodulin-dependent protein kinase activity (GO:0004683)
Species: Rattus norvegicus
Database: miEAA, GO Annotations indirect mature

microRNAs (2):
rno-miR-145-5p, rno-miR-30c-5p
